# Heart_CT1_lymphocyte

Organism: Homo sapiens
Source: Harmonizome dataset HuBMAP ASCT+B Augmented with RNA-seq Coexpression
Set type: cell type
Association: gene-cell type associations from curated genetic association studies
Measurement: association by various assays and literature curation

Genes (15):
- CD2 (CD2 molecule)
- CD247 (CD247 molecule)
- CD3D (CD3 delta subunit of T-cell receptor complex)
- CD3E (CD3 epsilon subunit of T-cell receptor complex)
- CD8A (CD8 subunit alpha)
- CD8B (CD8 subunit beta)
- GNLY (granulysin)
- GZMA (granzyme A)
- GZMH (granzyme H)
- GZMK (granzyme K)
- LCK (LCK proto-oncogene, Src family tyrosine kinase)
- NKG7 (natural killer cell granule protein 7)
- PRF1 (perforin 1)
- TRBC1 (T cell receptor beta constant 1)
- ZAP70 (zeta chain of T cell receptor associated protein kinase 70)
